# negative regulation of transporter activity (GO:0032410)

Organism: Homo sapiens
Source: miEAA, GO Annotations mature

microRNAs (19):
- hsa-miR-34b-5p
- hsa-miR-1-3p
- hsa-miR-33b-5p
- hsa-miR-185-5p
- hsa-miR-186-5p
- hsa-miR-17-5p
- hsa-miR-326
- hsa-miR-873-5p
- hsa-miR-451a
- hsa-miR-495-3p
- hsa-miR-613
- hsa-miR-129-5p
- hsa-miR-133a-3p
- hsa-miR-133b
- hsa-miR-128-3p
- hsa-miR-508-5p
- hsa-miR-33a-5p
- hsa-miR-9-3p
- hsa-miR-93-5p
